Organism: Rattus norvegicus
Source: Rat Genome Database disease ontology annotations
Evidence codes: ISO sequence orthology

Genes annotated directly (20):
- Cd8a (CD8 subunit alpha): ameliorates, ISO PMID:24639246
- Cdhr3 (cadherin-related family member 3): ISO PMID:34076350
- Crlf2 (cytokine receptor-like factor 2): ISO PMID:21978707
- Cyp27b1 (cytochrome P450, family 27, subfamily b, polypeptide 1): ISO PMID:27618536
- Glcci1 (glucocorticoid induced 1): treatment, ISO PMID:30256538
- Il17a (interleukin 17A): ISO PMID:23613503
- Il1b (interleukin 1 beta): ISO PMID:33115854
- Il1rl1 (interleukin 1 receptor-like 1): severity, ISO PMID:19671251
- Il1rn (interleukin 1 receptor antagonist): susceptibility, ISO PMID:16549749
- Il6 (interleukin 6): ISO PMID:33115854
- Ltc4s (leukotriene C4 synthase): ISO PMID:15940133
- Mbl2 (mannose binding lectin 2): ISO PMID:23144819
- Mir19a (microRNA 19a): ISO PMID:33115854
- Pcdh1 (protocadherin 1): exacerbates, ISO PMID:26227965
- Prg2 (proteoglycan 2, pro eosinophil major basic protein): disease progression, ISO PMID:24450586
- Rora (RAR-related orphan receptor A): ISO PMID:33115854
- Tlr2 (toll-like receptor 2): ISO PMID:26518209
- Tlr3 (toll-like receptor 3): ISO PMID:26518209
- Tlr5 (toll-like receptor 5): ISO PMID:26518209
- Tnf (tumor necrosis factor): ISO PMID:33115854

Further genes annotated to more specific terms (19):
- Spink5 (serine peptidase inhibitor, Kazal type 5)
- Prdx6 (peroxiredoxin 6)
- Il17f (interleukin 17F)
- Tlr7 (toll-like receptor 7)
- Il22 (interleukin 22)
- Il4 (interleukin 4)
- Prnp (prion protein)
- Ptgds (prostaglandin D2 synthase)
- Alox5 (arachidonate 5-lipoxygenase)
- Il21 (interleukin 21)
- Oxr1 (oxidation resistance 1)
- Il5 (interleukin 5)
- Tlr6 (toll-like receptor 6)
- Tlr9 (toll-like receptor 9)
- Tlr8 (toll-like receptor 8)
- Cyp24a1 (cytochrome P450, family 24, subfamily a, polypeptide 1)
- Ptgs2 (prostaglandin-endoperoxide synthase 2)
- Tslp (thymic stromal lymphopoietin)
- Csta (cystatin A)

Disease: Chronic Rhinosinusitis
Chronic inflammation of the NASAL MUCOSA in the NASAL CAVITIES and in one or more of the PARANASAL SINUSES, having a slow progressive course of indefinite duration.
Identifier: DOID:9006771
Parent terms: is a Rhinosinusitis
Child terms with annotated genes: chronic rhinosinusitis with nasal polyps (21); eosinophilic chronic rhinosinusitis (5)
